Organism: Homo sapiens
Source: miEAA, GO Annotations indirect mature

microRNAs (675):
hsa-miR-6778-5p, hsa-miR-6776-3p, hsa-miR-512-5p, hsa-miR-1273h-5p, hsa-miR-548g-5p, hsa-miR-4789-3p, hsa-miR-410-3p, hsa-miR-5089-5p, hsa-miR-583, hsa-miR-519a-3p, hsa-miR-4768-3p, hsa-miR-4674, hsa-miR-6855-5p, hsa-miR-374a-3p, hsa-miR-423-5p, hsa-miR-216b-3p, hsa-miR-6871-5p, hsa-miR-329-5p, hsa-miR-126-5p, hsa-miR-941, hsa-miR-27b-3p, hsa-miR-302c-3p, hsa-miR-6864-3p, hsa-miR-6869-5p, hsa-miR-23b-5p,
hsa-miR-6795-5p, hsa-miR-3929, hsa-miR-302f, hsa-miR-6808-5p, hsa-miR-548ad-5p, hsa-miR-19b-3p, hsa-miR-510-5p, hsa-miR-21-3p, hsa-miR-17-5p, hsa-miR-7161-5p, hsa-miR-527, hsa-miR-1200, hsa-miR-544b, hsa-miR-3133, hsa-miR-335-3p, hsa-miR-708-5p, hsa-miR-6089, hsa-miR-1227-3p, hsa-miR-3689b-3p, hsa-miR-766-5p, hsa-miR-548av-5p, hsa-miR-6086, hsa-miR-539-5p, hsa-miR-888-5p, hsa-miR-892c-5p,
hsa-miR-216b-5p, hsa-miR-520g-3p, hsa-miR-335-5p, hsa-miR-6127, hsa-miR-6741-3p, hsa-miR-3617-3p, hsa-miR-8087, hsa-let-7f-2-3p, hsa-miR-548a-5p, hsa-miR-6878-5p, hsa-miR-548c-5p, hsa-miR-548ab, hsa-miR-4533, hsa-miR-302d-3p, hsa-miR-6884-3p, hsa-miR-4524a-3p, hsa-miR-6499-3p, hsa-miR-3160-5p, hsa-miR-548b-5p, hsa-miR-615-3p, hsa-miR-6830-5p, hsa-miR-548ae-5p, hsa-miR-6856-5p, hsa-miR-6780a-5p, hsa-miR-559,
hsa-miR-651-5p, hsa-miR-2682-3p, hsa-miR-301b-5p, hsa-miR-4717-3p, hsa-miR-4689, hsa-miR-545-3p, hsa-miR-654-5p, hsa-miR-6842-3p, hsa-miR-149-5p, hsa-miR-7160-5p, hsa-miR-1257, hsa-miR-513a-3p, hsa-miR-4477b, hsa-let-7f-1-3p, hsa-miR-3613-3p, hsa-miR-3123, hsa-miR-4710, hsa-miR-5590-5p, hsa-miR-4512, hsa-miR-216a-3p, hsa-miR-5585-5p, hsa-miR-1180-3p, hsa-miR-3145-5p, hsa-miR-1252-3p, hsa-miR-3934-3p,
hsa-miR-548bb-5p, hsa-miR-6840-3p, hsa-miR-5003-5p, hsa-miR-5693, hsa-miR-4283, hsa-miR-4504, hsa-miR-3973, hsa-miR-597-5p, hsa-miR-6822-3p, hsa-miR-520c-3p, hsa-miR-203a-3p, hsa-miR-4659b-3p, hsa-miR-3689c, hsa-miR-4797-5p, hsa-miR-6781-3p, hsa-miR-3658, hsa-miR-7154-3p, hsa-miR-4784, hsa-miR-6845-3p, hsa-miR-548u, hsa-miR-433-5p, hsa-miR-3925-5p, hsa-miR-6838-5p, hsa-miR-218-5p, hsa-miR-5571-3p,
hsa-miR-6888-5p, hsa-miR-1206, hsa-miR-6813-5p, hsa-miR-4723-5p, hsa-miR-4267, hsa-miR-4709-3p, hsa-miR-221-3p, hsa-miR-5579-3p, hsa-miR-5704, hsa-miR-671-5p, hsa-miR-548i, hsa-miR-5580-3p, hsa-miR-6858-3p, hsa-miR-2682-5p, hsa-miR-4660, hsa-miR-149-3p, hsa-miR-541-3p, hsa-miR-4494, hsa-miR-18b-3p, hsa-miR-28-5p, hsa-miR-490-3p, hsa-miR-19a-3p, hsa-miR-424-5p, hsa-miR-372-5p, hsa-miR-199b-5p,
hsa-miR-3173-3p, hsa-miR-7160-3p, hsa-miR-1976, hsa-miR-6884-5p, hsa-miR-34b-5p, hsa-miR-1260b, hsa-miR-6739-5p, hsa-miR-210-3p, hsa-miR-34b-3p, hsa-miR-6133, hsa-miR-3606-3p, hsa-miR-361-3p, hsa-miR-2110, hsa-miR-4640-5p, hsa-miR-377-5p, hsa-miR-5196-5p, hsa-let-7d-5p, hsa-miR-1184, hsa-miR-505-3p, hsa-miR-409-3p, hsa-miR-195-5p, hsa-miR-4726-5p, hsa-miR-520e-3p, hsa-miR-362-3p, hsa-miR-8485,
hsa-miR-545-5p, hsa-miR-4272, hsa-miR-5186, hsa-miR-5006-3p, hsa-miR-1301-5p, hsa-miR-6506-5p, hsa-miR-99a-3p, hsa-miR-107, hsa-miR-6800-5p, hsa-miR-320b, hsa-miR-3150b-3p, hsa-miR-6779-5p, hsa-miR-20b-3p, hsa-miR-548w, hsa-miR-517-5p, hsa-miR-4524b-3p, hsa-miR-3617-5p, hsa-miR-4500, hsa-miR-4724-5p, hsa-miR-4742-5p, hsa-miR-6512-3p, hsa-miR-548y, hsa-miR-3714, hsa-miR-651-3p, hsa-miR-6851-5p,
hsa-miR-600, hsa-miR-4633-3p, hsa-miR-4999-3p, hsa-miR-3944-5p, hsa-miR-3139, hsa-miR-1468-3p, hsa-miR-99a-5p, hsa-miR-1297, hsa-let-7b-5p, hsa-miR-2681-5p, hsa-miR-6720-5p, hsa-miR-6500-3p, hsa-miR-215-5p, hsa-miR-548j-5p, hsa-miR-31-3p, hsa-miR-6895-5p, hsa-miR-6516-5p, hsa-miR-4437, hsa-miR-376c-3p, hsa-miR-4769-3p, hsa-miR-3120-3p, hsa-miR-942-3p, hsa-miR-4284, hsa-miR-6500-5p, hsa-miR-4446-5p,
hsa-miR-1185-1-3p, hsa-miR-766-3p, hsa-miR-5691, hsa-miR-548an, hsa-miR-6809-3p, hsa-miR-4727-5p, hsa-miR-4676-5p, hsa-miR-4304, hsa-miR-6729-3p, hsa-miR-3170, hsa-miR-548x-5p, hsa-miR-423-3p, hsa-miR-30b-5p, hsa-miR-93-3p, hsa-miR-6758-5p, hsa-miR-592, hsa-miR-101-3p, hsa-miR-6833-3p, hsa-miR-6731-5p, hsa-miR-15a-5p, hsa-miR-3614-5p, hsa-miR-500b-3p, hsa-miR-548ar-5p, hsa-miR-378g, hsa-miR-764,
hsa-let-7e-5p, hsa-miR-7159-5p, hsa-miR-6762-5p, hsa-miR-3664-5p, hsa-miR-3194-3p, hsa-miR-548l, hsa-miR-3125, hsa-miR-6085, hsa-miR-3934-5p, hsa-miR-4747-5p, hsa-miR-181d-5p, hsa-miR-6715b-5p, hsa-miR-363-3p, hsa-miR-520h, hsa-miR-197-3p, hsa-miR-6502-5p, hsa-miR-185-5p, hsa-miR-6742-3p, hsa-miR-4279, hsa-miR-4789-5p, hsa-miR-4649-5p, hsa-miR-373-5p, hsa-miR-326, hsa-miR-1-3p, hsa-miR-6510-5p,
hsa-miR-3672, hsa-miR-6513-3p, hsa-miR-548d-5p, hsa-miR-4486, hsa-miR-3184-5p, hsa-miR-128-3p, hsa-miR-100-5p, hsa-miR-196a-3p, hsa-miR-4478, hsa-miR-548ap-5p, hsa-miR-7112-5p, hsa-miR-95-5p, hsa-miR-520a-3p, hsa-miR-6771-3p, hsa-miR-30a-5p, hsa-miR-548ak, hsa-miR-548m, hsa-miR-1224-5p, hsa-miR-4742-3p, hsa-miR-4796-3p, hsa-miR-7113-5p, hsa-miR-548k, hsa-miR-653-3p, hsa-miR-26b-5p, hsa-miR-4538,
hsa-miR-6747-3p, hsa-miR-137-3p, hsa-miR-6874-5p, hsa-miR-485-3p, hsa-miR-548o-5p, hsa-miR-4747-3p, hsa-miR-6849-3p, hsa-miR-604, hsa-miR-3916, hsa-miR-660-3p, hsa-miR-3928-3p, hsa-miR-30b-3p, hsa-miR-329-3p, hsa-miR-877-3p, hsa-miR-3191-5p, hsa-miR-4649-3p, hsa-miR-4641, hsa-miR-4286, hsa-miR-2467-5p, hsa-miR-30c-1-3p, hsa-miR-4753-3p, hsa-miR-4458, hsa-miR-421, hsa-miR-4306, hsa-miR-4514,
hsa-miR-5680, hsa-miR-511-5p, hsa-miR-6890-5p, hsa-miR-4310, hsa-let-7i-5p, hsa-miR-8055, hsa-miR-3605-5p, hsa-miR-3622a-5p, hsa-miR-23a-5p, hsa-miR-302e, hsa-miR-449c-5p, hsa-miR-544a, hsa-miR-181b-5p, hsa-miR-122b-3p, hsa-miR-548ay-5p, hsa-miR-5579-5p, hsa-miR-4745-5p, hsa-miR-3679-5p, hsa-miR-508-5p, hsa-miR-1914-5p, hsa-let-7c-3p, hsa-miR-4524b-5p, hsa-miR-6504-3p, hsa-miR-6883-5p, hsa-miR-633,
hsa-miR-548n, hsa-miR-519b-3p, hsa-let-7c-5p, hsa-miR-1285-5p, hsa-miR-5571-5p, hsa-miR-26a-5p, hsa-miR-7847-3p, hsa-miR-183-5p, hsa-miR-503-5p, hsa-miR-6760-5p, hsa-miR-1185-2-3p, hsa-miR-18a-3p, hsa-miR-6508-5p, hsa-miR-4503, hsa-miR-18a-5p, hsa-let-7a-5p, hsa-miR-548as-5p, hsa-miR-4261, hsa-miR-301a-5p, hsa-miR-4481, hsa-miR-3178, hsa-miR-367-3p, hsa-miR-744-5p, hsa-miR-3675-3p, hsa-miR-7155-5p,
hsa-miR-5003-3p, hsa-miR-342-3p, hsa-miR-6890-3p, hsa-miR-4269, hsa-miR-6829-3p, hsa-miR-1251-5p, hsa-miR-1-5p, hsa-miR-4427, hsa-miR-765, hsa-miR-320a-3p, hsa-miR-16-5p, hsa-miR-200b-3p, hsa-miR-192-5p, hsa-miR-302b-3p, hsa-miR-3664-3p, hsa-miR-4324, hsa-miR-4254, hsa-miR-548f-3p, hsa-miR-4644, hsa-miR-3974, hsa-miR-8054, hsa-miR-3153, hsa-miR-7111-5p, hsa-miR-7977, hsa-miR-1295b-3p,
hsa-miR-6817-5p, hsa-miR-6499-5p, hsa-miR-4802-3p, hsa-miR-548a-3p, hsa-miR-1226-3p, hsa-miR-4464, hsa-miR-6891-5p, hsa-miR-641, hsa-miR-6828-5p, hsa-miR-219b-3p, hsa-miR-5011-5p, hsa-miR-543, hsa-miR-4268, hsa-miR-514b-5p, hsa-miR-4659a-3p, hsa-miR-518a-5p, hsa-miR-34a-5p, hsa-miR-202-3p, hsa-miR-193b-3p, hsa-miR-6077, hsa-miR-619-3p, hsa-miR-6894-5p, hsa-miR-3689d, hsa-miR-596, hsa-miR-624-3p,
hsa-miR-6799-5p, hsa-miR-4524a-5p, hsa-miR-3185, hsa-miR-6780b-5p, hsa-miR-493-3p, hsa-miR-6858-5p, hsa-miR-4680-3p, hsa-miR-4440, hsa-miR-890, hsa-miR-3681-3p, hsa-miR-519c-3p, hsa-miR-6893-5p, hsa-miR-548p, hsa-miR-520d-3p, hsa-miR-4755-5p, hsa-miR-4692, hsa-miR-6783-5p, hsa-miR-2909, hsa-miR-1296-3p, hsa-miR-375-3p, hsa-miR-6750-3p, hsa-miR-5584-5p, hsa-miR-4722-5p, hsa-miR-25-3p, hsa-miR-6729-5p,
hsa-miR-539-3p, hsa-miR-24-3p, hsa-miR-7106-5p, hsa-miR-1304-3p, hsa-miR-1286, hsa-miR-2276-3p, hsa-miR-6781-5p, hsa-miR-4510, hsa-miR-4423-3p, hsa-miR-5197-3p, hsa-miR-1304-5p, hsa-miR-190a-3p, hsa-miR-513c-5p, hsa-miR-4311, hsa-miR-548at-5p, hsa-miR-3154, hsa-miR-3689a-3p, hsa-miR-4653-5p, hsa-miR-6794-3p, hsa-miR-5047, hsa-miR-6733-5p, hsa-miR-4465, hsa-miR-1277-5p, hsa-miR-548az-3p, hsa-miR-4695-5p,
hsa-miR-5008-5p, hsa-miR-1185-5p, hsa-miR-3921, hsa-let-7b-3p, hsa-miR-4485-5p, hsa-miR-548f-5p, hsa-miR-6873-5p, hsa-miR-548c-3p, hsa-miR-1281, hsa-miR-5187-3p, hsa-miR-7157-5p, hsa-miR-3160-3p, hsa-miR-4662a-5p, hsa-miR-129-5p, hsa-miR-4477a, hsa-miR-21-5p, hsa-miR-6791-3p, hsa-miR-509-3-5p, hsa-miR-378a-5p, hsa-miR-181a-5p, hsa-miR-5582-5p, hsa-miR-1295a, hsa-miR-939-3p, hsa-miR-6129, hsa-let-7a-3p,
hsa-miR-513c-3p, hsa-miR-6830-3p, hsa-miR-4694-5p, hsa-miR-5698, hsa-miR-4779, hsa-miR-6885-3p, hsa-miR-548aj-5p, hsa-miR-551b-5p, hsa-miR-6845-5p, hsa-miR-1233-5p, hsa-miR-5088-5p, hsa-miR-3115, hsa-miR-7153-3p, hsa-miR-6079, hsa-miR-4446-3p, hsa-miR-324-3p, hsa-miR-548e-3p, hsa-miR-125a-3p, hsa-miR-6762-3p, hsa-miR-98-3p, hsa-miR-4271, hsa-miR-7162-3p, hsa-miR-4707-3p, hsa-miR-4793-3p, hsa-miR-4290,
hsa-miR-4476, hsa-miR-770-5p, hsa-miR-3915, hsa-miR-4639-3p, hsa-miR-505-5p, hsa-miR-3202, hsa-miR-371a-5p, hsa-miR-3157-3p, hsa-miR-4681, hsa-let-7f-5p, hsa-miR-548aq-5p, hsa-miR-8067, hsa-miR-6785-5p, hsa-miR-4715-3p, hsa-miR-661, hsa-miR-548am-5p, hsa-miR-106a-3p, hsa-miR-646, hsa-miR-4728-5p, hsa-miR-4496, hsa-miR-6796-3p, hsa-miR-665, hsa-miR-3680-5p, hsa-miR-27b-5p, hsa-miR-3175,
hsa-miR-541-5p, hsa-miR-1199-3p, hsa-miR-377-3p, hsa-miR-324-5p, hsa-miR-619-5p, hsa-miR-6876-5p, hsa-miR-432-5p, hsa-miR-455-3p, hsa-miR-130b-5p, hsa-miR-4282, hsa-miR-1296-5p, hsa-miR-4328, hsa-miR-501-3p, hsa-miR-483-5p, hsa-miR-6727-3p, hsa-miR-586, hsa-miR-7704, hsa-miR-8085, hsa-miR-4766-3p, hsa-miR-372-3p, hsa-miR-7844-5p, hsa-miR-4262, hsa-miR-6512-5p, hsa-miR-371b-5p, hsa-miR-4684-5p,
hsa-miR-146a-3p, hsa-miR-15b-5p, hsa-miR-873-5p, hsa-miR-4463, hsa-miR-615-5p, hsa-miR-92b-3p, hsa-miR-548au-5p, hsa-miR-6824-5p, hsa-miR-98-5p, hsa-miR-3919, hsa-miR-9500, hsa-miR-144-3p, hsa-miR-485-5p, hsa-miR-629-3p, hsa-miR-4453, hsa-miR-509-5p, hsa-miR-5093, hsa-miR-6783-3p, hsa-miR-202-5p, hsa-miR-7854-3p, hsa-miR-224-5p, hsa-miR-5582-3p, hsa-miR-6870-5p, hsa-miR-455-5p, hsa-miR-582-5p,
hsa-miR-92a-3p, hsa-miR-181c-5p, hsa-miR-506-5p, hsa-miR-577, hsa-miR-373-3p, hsa-miR-622, hsa-miR-647, hsa-miR-605-3p, hsa-miR-4487, hsa-miR-346, hsa-miR-1343-3p, hsa-miR-1229-3p, hsa-miR-7702, hsa-miR-4748, hsa-miR-6875-3p, hsa-miR-3163, hsa-miR-589-3p, hsa-miR-4721, hsa-miR-3124-3p, hsa-miR-6721-5p, hsa-miR-2467-3p, hsa-miR-124-3p, hsa-miR-7156-3p, hsa-miR-4703-3p, hsa-miR-6805-3p,
hsa-miR-6792-5p, hsa-miR-548ar-3p, hsa-miR-199a-5p, hsa-miR-6852-5p, hsa-miR-548h-5p, hsa-miR-8066, hsa-miR-1182, hsa-miR-520b-3p, hsa-miR-193b-5p, hsa-miR-4638-5p, hsa-miR-182-5p, hsa-miR-5681a, hsa-miR-1252-5p, hsa-miR-30c-2-3p, hsa-miR-6788-5p, hsa-miR-337-3p, hsa-miR-4325, hsa-miR-302a-3p, hsa-miR-940, hsa-miR-575, hsa-miR-4768-5p, hsa-miR-32-5p, hsa-miR-935, hsa-miR-99b-3p, hsa-miR-874-5p,
hsa-miR-1827, hsa-miR-3158-3p, hsa-miR-103a-3p, hsa-miR-491-5p, hsa-miR-23b-3p, hsa-miR-1301-3p, hsa-miR-4722-3p, hsa-miR-6887-5p, hsa-miR-4725-3p, hsa-miR-4418, hsa-miR-616-5p, hsa-let-7g-5p, hsa-miR-642a-5p, hsa-miR-4257, hsa-miR-484, hsa-miR-6130, hsa-miR-7703, hsa-miR-4709-5p, hsa-miR-1292-5p, hsa-miR-498-5p, hsa-miR-558, hsa-miR-6859-5p, hsa-miR-222-3p, hsa-miR-186-5p, hsa-miR-497-5p

microRNA set: DNA helicase activity (GO:0003678)
